Organism: Homo sapiens
Source: Probes & Drugs

Targets (14):
- PRKCQ (protein kinase C theta): inhibitor; biochemical pActivity 5.7
- PRKCD (protein kinase C delta): inhibitor; biochemical pActivity 5.69
- CAMK1G (calcium/calmodulin dependent protein kinase IG): inhibitor; biochemical pActivity 5.83
- PRKCE (protein kinase C epsilon): biochemical pActivity 6.89
- PRKCA (protein kinase C alpha): biochemical pActivity 6.89
- PRKACA (protein kinase cAMP-activated catalytic subunit alpha): biochemical pActivity 4.85
- PRKCG (protein kinase C gamma): biochemical pActivity 6.89
- AAK1 (AP2 associated kinase 1): inhibitor; biochemical pActivity 5.89
- PRKCZ (protein kinase C zeta): biochemical pActivity 6.89
- GSK3B (glycogen synthase kinase 3 beta): inhibitor; biochemical pActivity 6.52
- PRKCB (protein kinase C beta): biochemical pActivity 6.89
- TBK1 (TANK binding kinase 1): biochemical pActivity 6.57
- GSK3A (glycogen synthase kinase 3 alpha): inhibitor; biochemical pActivity 6.51
- PRKCH (protein kinase C eta): biochemical pActivity 6.89

Compound: RO0317377-000
